Organism: Homo sapiens
Source: Probes & Drugs

Targets (5):
- FNTA (farnesyltransferase, CAAX box, subunit alpha): biochemical pActivity 5.7; cellular pActivity 8.48
- PGGT1B (protein geranylgeranyltransferase type I subunit beta): biochemical pActivity 5.17
- HRAS (HRas proto-oncogene, GTPase): biochemical pActivity 8.8
- NRAS (NRAS proto-oncogene, GTPase): biochemical pActivity 9.52
- FNTB (farnesyltransferase, CAAX box, subunit beta): biochemical pActivity 5.7; cellular pActivity 8.48

Compound: L-778123
